Gene list: fbxw5
Species: Homo sapiens
Database: Harmonizome dataset GeneRIF Biological Term Annotations
Description: F-box and WD repeat domain containing 5. This gene encodes a member of the F-box protein family, members of which are characterized by an approximately 40 amino acid motif, the F-box. The F-box proteins constitute one of the four subunits of ubiquitin protein ligase complex called SCFs (SKP1-cullin-F-box), which function in phosphorylation-dependent ubiquitination. The F-box proteins are divided into three classes: Fbws containing WD-40 domains, Fbls containing leucine-rich repeats, and Fbxs containing either different protein-protein interaction modules or no recognizable motifs. The protein encoded by this gene contains WD-40 domains, in addition to an F-box motif, so it belongs to the Fbw class. Alternatively spliced transcript variants encoding distinct isoforms have been identified for this gene, however, they were found to be nonsense-mediated mRNA decay (NMD) candidates, hence not represented. [provided by RefSeq, Jul 2008] (NCBI Entrez Gene Database, 54461)
Set type: biological term
Association: gene-biological term associations from literature-supported statements describing functions of genes
Measurement: association by literature curation

Genes (10):
- CUL4A (cullin 4A)
- DLC1 (DLC1 Rho GTPase activating protein)
- FBXW5 (F-box and WD repeat domain containing 5)
- IL1B (interleukin 1 beta)
- MAP3K7 (mitogen-activated protein kinase kinase kinase 7)
- MYB (MYB proto-oncogene, transcription factor)
- PLK4 (polo like kinase 4)
- SASS6 (SAS-6 centriolar assembly protein)
- TIPE1 (TNF alpha induced protein 8 like 1)
- TSC2 (TSC complex subunit 2)
